MP_ABNORMAL_DENTAL_EPITHELIUM_MORPHOLOGY
Mus musculus, MSigDB 2026.2.Mm, Mammalian Phenotype Ontology

any structural anomaly of the epithelium that is part of a developing tooth or dental (enamel) organ

Exact source: MP:0030508

Members (8):
Bcl11b, Chuk, Edar, Irx1, Msx2, Runx2, Sostdc1, Tnn
